Organism: Mus musculus
Source: Alliance of Genome Resources disease annotations
Evidence codes: IEA electronic annotation

Associated genes (1):
- Ak7 (adenylate kinase 7): implicated via orthology, IEA based on AK7 (Hsa)

Disease: spermatogenic failure 27
A spermatogenic failure characterized by multiple morphologic abnormalities of the sperm flagella, loss of the central pair of microtubules, loss of the inner dynein arms, and peripheral doublet disorganization of the flagella that has material basis in homozygous or compound heterozygous mutation in AK7 on chromosome 14q32.2.
Identifier: DOID:0111928
Synonyms: AK7-RELATED CONDITION; SPGF27
Parent terms: is a autosomal recessive disease; is a spermatogenic failure
